microRNA set: SUMOylation of transcription factors
Species: Homo sapiens
Database: miEAA, miRPathDB Reactome mature

microRNAs (10):
hsa-miR-1203, hsa-miR-1296-3p, hsa-miR-133b, hsa-miR-214-3p, hsa-miR-223-3p, hsa-miR-324-5p, hsa-miR-4276, hsa-miR-4632-3p, hsa-miR-4697-3p, hsa-miR-6820-5p
